Organism: Homo sapiens
Source: PanelApp Australia gene panels (green: diagnostic grade; amber: borderline; red: low evidence)

Genes on the panel (43):
- PSMB4 (proteasome 20S subunit beta 4): amber, (biallelic; Proteasome-associated autoinflammatory syndrome 3 and digenic forms, MIM#	617591) PMID:26524591
- BLM (BLM RecQ like helicase): green, (biallelic; Bloom syndrome, MIM# 210900) PMID:28476236
- ACAA2 (acetyl-CoA acyltransferase 2): amber, (monoallelic; Lipodystrophy, MONDO:0006573) PMID:41186989
- BUD13 (BUD13 spliceosome associated protein): amber, (biallelic; Achalasia-progeroid syndrome, MIM# 621123) PMID:35670808
- MCM7 (minichromosome maintenance complex component 7): red, (biallelic; Syndromic disease, MONDO:0002254, MCM7-related; Meier-Gorlin syndrome) PMID:33654309 PMID:34059554
- OTULIN (OTU deubiquitinase with linear linkage specificity): green, (biallelic; Autoinflammation, panniculitis, and dermatosis syndrome, MIM#	617099) PMID:27523608 PMID:27559085
- EPHX1 (epoxide hydrolase 1): green, (monoallelic; Hereditary lipodystrophy, MONDO:0020087, EPHX1-related) PMID:34342583
- ABL1 (ABL proto-oncogene 1, non-receptor tyrosine kinase): green, (monoallelic; Congenital heart defects and skeletal malformations syndrome (MIM# 617602)) PMID:28288113 PMID:32643838
- ZMPSTE24 (zinc metallopeptidase STE24): green, (both monoallelic and biallelic; Mandibuloacral dysplasia with type B lipodystrophy, MIM# 608612, MONDO:0012074; Familial partial lipodystrophy, MONDO:0020088) PMID:11923874 PMID:22718200
- NOTCH3 (notch receptor 3): amber, (monoallelic; Lipodystrophy, familial partial, type 1, MIM#608600) PMID:39652711
- PLIN1 (perilipin 1): green, (monoallelic; PLIN1-related familial partial lipodystrophy, MONDO:0013478) PMID:21345103 PMID:25114292
- CAV1 (caveolin 1): green, (both monoallelic and biallelic; Lipodystrophy, familial partial, type 7, autosomal dominant MIM# 606721; Lipodystrophy, congenital generalized, type 3, autosomal recessive, MIM# 612526) PMID:18237401 PMID:25898808
- PIK3R1 (phosphoinositide-3-kinase regulatory subunit 1): green, (monoallelic; SHORT syndrome, MIM# 269880; Lipodystrophy) PMID:32439336 PMID:28472977
- SUPT7L (SPT7 like, STAGA complex subunit gamma): red, (biallelic; Fischer-Zirnsak progeroid syndrome, MIM# 621130)
- POC5 (POC5 centriolar protein): green, (biallelic; Ciliopathy, MONDO:0005308, POC5-related) PMID:40590205 PMID:29272404
- PSMB8 (proteasome 20S subunit beta 8): green, (biallelic; Proteasome-associated autoinflammatory syndrome 1, MIM# 256040; MONDO:0054698) PMID:21129723 PMID:21881205
- MFN2 (mitofusin 2): green, (biallelic; Multiple symmetric lipomatosis with partial lipodystrophy, MONDO:1060153)
- LIPE (lipase E, hormone sensitive type): green, (biallelic; LIPE-related familial partial lipodystrophy, MONDO:0014431) PMID:27862896 PMID:25475467
- PRIM1 (DNA primase subunit 1): green, (biallelic; Primordial dwarfism-immunodeficiency-lipodystrophy syndrome, MONDO:0859276) PMID:33060134 PMID:38773012
- CAVIN1 (caveolae associated protein 1): green, (biallelic; Lipodystrophy, congenital generalized, type 4, MIM# 613327; MONDO:0013225) PMID:19726876 PMID:20300641
- POLD1 (DNA polymerase delta 1, catalytic subunit): green, (monoallelic; Mandibular hypoplasia, deafness, progeroid features, and lipodystrophy syndrome, MIM# 615381; MONDO:0014157) PMID:23770608 PMID:33618333
- IRS1 (insulin receptor substrate 1): amber, (biallelic; Syndromic disease, MONDO: 0002254, IRS1-related)
- PLAAT3 (phospholipase A and acyltransferase 3): green, (biallelic; Lipodystrophy, familial partial, type 9, MIM# 620683)
- AGPAT2 (1-acylglycerol-3-phosphate O-acyltransferase 2): green, (biallelic; Lipodystrophy, congenital generalized, type 1, MIM# 608594) PMID:32876150 PMID:11967537
- POLR3A (RNA polymerase III subunit A): green, (biallelic; Wiedemann-Rautenstrauch syndrome, MONDO:0009910)
- PPARG (peroxisome proliferator activated receptor gamma): green, (monoallelic; Lipodystrophy, familial partial, type 3, MIM# 604367; MONDO:0011448) PMID:10622252 PMID:12453919
- EBF2 (EBF transcription factor 2): amber, (monoallelic; Lipodystrophy, MONDO:0006573, EBF2-related) PMID:41615236 PMID:38978649
- ERCC8 (ERCC excision repair 8, CSA ubiquitin ligase complex subunit): green, (biallelic; Cockayne syndrome, type B, MIM# 133540) PMID:28476236
- PDGFRB (platelet derived growth factor receptor beta): green, (monoallelic; Premature aging syndrome, Penttinen type, 601812)
- MTX2 (metaxin 2): green, (biallelic; Mandibuloacral dysplasia progeroid syndrome, MIM# 619127; Mandibuloacral dysplasia) PMID:32917887
- SPRTN (SprT-like N-terminal domain): amber, (biallelic; Ruijs-Aalfs syndrome, MIM# 616200; MONDO:0014527) PMID:25261934
- WRN (WRN RecQ like helicase): green, (biallelic; Werner syndrome, MIM# 277700; MONDO:0010196) PMID:28476236
- FBN1 (fibrillin 1): green, (monoallelic; Marfan lipodystrophy syndrome, MIM# 616914) PMID:20979188 PMID:21594992
- PCYT1A (phosphate cytidylyltransferase 1A, choline): amber, (biallelic; Lipodystrophy, congenital generalized, type 5, MIM# 620680) PMID:24889630
- LMNA (lamin A/C): green, (monoallelic; Lipodystrophy, familial partial, type 2, MIM# 151660) PMID:10587585 PMID:10655060
- CIDEC (cell death inducing DFFA like effector c): red, (biallelic; Lipodystrophy, familial partial, type 5, MIM# 615238) PMID:20049731
- BSCL2 (BSCL2 lipid droplet biogenesis associated, seipin): green, (biallelic; Lipodystrophy, congenital generalized, type 2, MIM# 269700; MONDO:0010020) PMID:11479539 PMID:15181077
- LMNB2 (lamin B2): amber, (monoallelic; {Lipodystrophy, partial, acquired, susceptibility to} 608709) PMID:16826530 PMID:22768673
- ADRA2A (adrenoceptor alpha 2A): red, (monoallelic; Lipodystrophy, familial partial, type 8, OMIM #620679) PMID:27376152
- ERCC6 (ERCC excision repair 6, chromatin remodeling factor): green, (biallelic; Cockayne syndrome, type B, MIM# 133540) PMID:28476236
- AKT2 (AKT serine/threonine kinase 2): red, (monoallelic; AKT2-related familial partial lipodystrophy MONDO:0019192) PMID:27408773 PMID:21979934
- BANF1 (barrier to autointegration nuclear assembly factor 1): amber, (biallelic; Nestor-Guillermo progeria syndrome, MIM# 614008) PMID:32783369 PMID:21549337
- KCNJ6 (potassium inwardly rectifying channel subfamily J member 6): green, (monoallelic; Keppen-Lubinsky syndrome, MIM# 614098; MONDO:0013572) PMID:25620207 PMID:29852244

Panel: Lipodystrophy_Lipoatrophy
This panel was developed and is maintained by VCGS. Lipodystrophy syndromes comprise a heterogeneous group of disorders characterized by either generalized or partial lack of adipose tissue. Lipodystrophy can be congenital or acquired. Individuals with partial lipodystrophy may exhibit excess adipose tissue accumulation in other areas of the body. Lipodystrophy syndromes usually manifest with several metabolic abnormalities associated with severe insulin resistance that include diabetes mellitus, hypertriglyceridaemia, and hepatic steatosis which can progress to steatohepatitis. Other common manifestations are acanthosis nigricans, polycystic ovarian syndrome (PCOS), and eruptive xanthomas. This panel contains conditions associated with both isolated and syndromic lipodystrophy.
Parent terms: is a Dysmorphic and congenital abnormality syndromes
